Hemihypertrophy of lower limb
Homo sapiens, Human Phenotype Ontology gene annotations

Overgrowth of only one leg.

Identifier: HP:0100553
Synonyms: Overgrowth of one leg
Parent terms: is a Hemihypertrophy; is a Hypertrophy of the lower limb; is a Lower limb asymmetry

Genes with this phenotype in their diseases (2):
- PIK3CA (phosphatidylinositol-4,5-bisphosphate 3-kinase catalytic subunit alpha): CLAPO syndrome (ORPHA:168984, frequent)
- RASA1 (RAS p21 protein activator 1): Parkes Weber syndrome (ORPHA:90307, frequent)
